developmental and epileptic encephalopathy 33
Danio rerio, Alliance of Genome Resources disease annotations

A developmental and epileptic encephalopathy characterized by onset in the first months of life of seizures and severe global developmental delay with impaired intellectual development and poor or absent speech that has material basis in heterozygous mutation in the EEF1A2 gene on chromosome 20q13.

Identifier: DOID:0080463
Synonyms: DEE33; early infantile epileptic encephalopathy 33; EIEE33
Parent terms: is a early infantile epileptic encephalopathy; is a autosomal dominant disease; is a developmental and epileptic encephalopathy
Evidence codes: IEA electronic annotation

Associated genes (5):
- eef1a1l3 (eukaryotic translation elongation factor 1 alpha 1, like 3): implicated via orthology, IEA based on TEF1 (Sce), TEF2 (Sce)
- eef1a1l2 (eukaryotic translation elongation factor 1 alpha 1, like 2): implicated via orthology, IEA based on TEF1 (Sce), TEF2 (Sce)
- eef1a1a (eukaryotic translation elongation factor 1 alpha 1a): implicated via orthology, IEA based on TEF1 (Sce), TEF2 (Sce)
- eef1a1l1 (eukaryotic translation elongation factor 1 alpha 1, like 1): implicated via orthology, IEA based on TEF1 (Sce), TEF2 (Sce)
- eef1a2 (eukaryotic translation elongation factor 1 alpha 2): implicated via orthology, IEA based on EEF1A2 (Hsa), TEF1 (Sce), TEF2 (Sce)
